Gene list: neural plate regionalization (GO:0060897)
Species: Danio rerio
Database: FishEnrichr library GO Biological Process 2018
Set type: genes annotated to a Gene Ontology biological process

Genes (13):
- axin1 (axin 1)
- bptf (bromodomain PHD finger transcription factor)
- foxa3 (forkhead box A3)
- fzd8a (frizzled class receptor 8a)
- gsc (goosecoid)
- rax (retina and anterior neural fold homeobox)
- sbno1 (strawberry notch homolog 1 (Drosophila))
- smad2 (SMAD family member 2)
- smarca1 (SNF2 related chromatin remodeling ATPase 1)
- tdgf1 (teratocarcinoma-derived growth factor 1)
- wnt11 (wingless-type MMTV integration site family, member 11)
- wnt8a (wingless-type MMTV integration site family, member 8a)
- wnt8b (wingless-type MMTV integration site family, member 8b)
